pontocerebellar hypoplasia type 3
Homo sapiens, Rat Genome Database disease ontology annotations

A pontocerebellar hypoplasia that is characterized by progressive microcephaly, hypotonia, dysmorphic features, profound intellectual disability and seizure, has material basis in autosomal recessive inheritance of mutation in the PCLO gene.

Identifier: DOID:0060272
Synonyms: cerebellar atrophy with progressive microcephaly; CLAM; PCH3; PCH with optic atrophy
Parent terms: is a pontocerebellar hypoplasia
Evidence codes: EXP inferred from experiment; IAGP association of genotype and phenotype

Genes annotated directly (1):
- PCLO (piccolo presynaptic cytomatrix protein): EXP from CTD; IAGP from ClinVar; IAGP from OMIM; 2 more
